Organism: Homo sapiens
Source: Enrichr library Rummagene signatures
Set type: gene sets mined from supplementary tables of open-access papers
Resource: https://rummagene.com/

Labelled up (228):
CARHSP1, PSMB2, SLC50A1, DTNA, LSM4, CRYAA, CTDSPL2, CNOT4, MT1X, SNX14, PC, PMP2, EEIG1, RANBP2, CMC1, MAPDA, RECK, HYAL2, RFX7, MAK16, SYT7, CSE1L, CAD, ANLN, IFNA17,
TFB2M, IFNA13, SNRNP200, VIT, SUDS3, AXDND1, IFNA7, COL11A2, ARID4B, PIBF1, ZBTB16, DMRT2, GPR35, SNRPGP15, RBM14, OR10AG1, HOXD13, DHX58, IQCH, TNS4, NKD1, GCKR, POU5F1, BRCC3, RBX1,
TOE1, TANGO2, TPP2, RPP30, MRPL3, COX4I2, TTLL4, LRATD1, BUB1B, IFNA10, NMBR, IFT57, SLC4A11, CRISPLD1, ICOS, NSMCE3, FBLIM1, ZNF24, BRD4, POU5F1B, MAGEB18, IFNA8, LRCH1, OXNAD1, SIM2,
IFNA16, RBM14-RBM4, WDR33, COL6A1, RAB36, LRRK1, ZC3HAV1, WNT9A, HDC, FAM24A, NUP160, PYM1, CNOT11, DDX10, SCLY, SCN2B, FAM24B, ARHGAP22, OR2T1, SACK1D, MC2R, ISM1, TEF, SYT15B, WASHC4,
LSM5, MT2A, FAIM2, IFNA2, ATP6V1G1, FFAR2, IFNA1, MAPK13, COL14A1, DENND4B, EXOSC8, ZNF45, ARL13A, LSM2, ATR, DPPA4, OR4A47, SEMA6C, OR6N2, EXOC3, SACK1C, RHOB, ELOA, BEST3, MPEG1,
MCM3, CSDC2, PRSS23, LSM6, MCM6, OR4A4P, JUNB, ZNF287, PRC1, RHOA, CETN2, RAD51, SLC41A3, PELI1, RAP1B, CDC25B, CCDC92, BCAR1, ENY2, LCA5, PSMG3, PKMYT1, CIAPIN1, SKIC8, ADA,
NOP53, MFAP5, BRD2, ERBIN, PTDSS2, TMEM160, ACTR6, ZC3H13, AZGP1, EID3, ELOB, RELA, MDC1, SHE, CENPK, MAT2A, EBNA1BP2, POLR2H, INPP5E, TTBK1, IFNA21, ABHD16A, IFNA6, SNRPG, LPIN3,
XRN2, PDK2, TRAPPC2, EYA3, PRPF3, EIF3L, ORC2, DDX56, FCHO2, CPSF6, RNF214, KPNB1, TRMT11, FBXW7, ERGIC1, HRAS, MEPCE, RPL39, PSRC1, CPXM2, IFNA5, DDB1, RTN2, COL11A1, CRYBA2,
RTP4, PPP4R3B, OTOP1, AKAP6, THSD1, ENPP4, PKM, NXF1, IFNA4, EIF2AK2, TRAF2, CALD1, IFNA14, IMMT, AATF, PPP5C, APOA5, CYP27B1, RAP1BL, USP48, RBM15, WTAP, IMPDH2, SYT15, EPC2,
HTR4, CHPF2, PRPF31

Gene set: PMC6090742-13073 2018 570 MOESM3 ESM.xlsx-Sheet1-Genes Selected For Follow-Up
Study: PMC6090742
